GO term: glutathione synthase activity
Species: Rattus norvegicus
Database: Gene Ontology annotations
Description: Catalysis of the reaction: L-gamma-glutamyl-L-cysteine + ATP + glycine = ADP + glutathione + 2 H+ + phosphate.
Identifier: GO:0004363
Parent terms: is a acid-amino acid ligase activity; is a non-ribosomal peptide synthetase activity
Aspect: molecular function
Evidence codes: IBA biological aspect of ancestor; IDA direct assay; IEA electronic annotation; ISO sequence orthology

Genes annotated directly (1):
- Gss (glutathione synthetase): enables, IDA PMID:10964706; IDA PMID:7862666; IEA; IBA; 1 more
